GO0000275 mitochondrial proton transporting atp synthase complex catalytic core f 1
Mus musculus, miEAA, miRWalk GO mature

microRNAs (1):
mmu-miR-425-5p
